KRTAP12-2 (Homo sapiens): relations recorded in curated interaction databases

KRTAP12-2 interacts with ADAM12 (IntAct/BioGRID) [PMID 32296183]; ARID5A (IntAct/BioGRID) [PMID 25416956, 32296183]; ATN1 (IntAct/BioGRID) [PMID 32296183]; ATP6V1C2 (IntAct/BioGRID) [PMID 32296183]; AVPI1 (IntAct/BioGRID) [PMID 25416956, 31515488]; BCL6B (IntAct/BioGRID) [PMID 32296183]; BEX2 (IntAct/BioGRID) [PMID 32296183]; CATSPER1 (IntAct/BioGRID) [PMID 32296183]; CBLL2 (IntAct/BioGRID) [PMID 32296183]; CBX2 (IntAct/BioGRID) [PMID 32296183]; CCNL1 (IntAct/BioGRID) [PMID 32296183]; CCNL2 (IntAct/BioGRID) [PMID 32296183]; CFP (IntAct/BioGRID) [PMID 32296183]; CHRD (IntAct/BioGRID) [PMID 32296183]; CNNM3 (IntAct/BioGRID) [PMID 32296183]; CYSRT1 (IntAct/BioGRID) [PMID 32296183]; DGCR6 (IntAct/BioGRID) [PMID 32296183]; DHRS1 (IntAct/BioGRID) [PMID 32296183]; EFEMP2 (IntAct/BioGRID) [PMID 32296183]; ETNK2 (IntAct/BioGRID) [PMID 32296183]; FAM27E3 (IntAct/BioGRID) [PMID 25416956]; FHL3 (IntAct/BioGRID) [PMID 25416956, 32296183]; FOXD4 (IntAct/BioGRID) [PMID 32296183]; FOXD4L1 (IntAct/BioGRID) [PMID 32296183]; FOXD4L3 (IntAct/BioGRID) [PMID 32296183].
KRTAP12-2 interacts with GDF15 (IntAct/BioGRID) [PMID 32296183]; GPANK1 (IntAct/BioGRID) [PMID 32296183]; GPRIN2 (BioGRID) [PMID 32296183]; GREM1 (IntAct/BioGRID) [PMID 32296183]; HOXA1 (IntAct/BioGRID) [PMID 25416956]; HOXB9 (IntAct/BioGRID) [PMID 32296183]; HSFX1 (IntAct/BioGRID) [PMID 32296183]; HSFX2 (IntAct/BioGRID) [PMID 32296183]; HYPK (BioGRID) [PMID 32296183]; INO80B (IntAct/BioGRID) [PMID 32296183]; IQUB (IntAct/BioGRID) [PMID 32296183]; KRT34 (IntAct/BioGRID) [PMID 32296183]; KRTAP10-5 (IntAct/BioGRID) [PMID 25416956]; KRTAP10-8 (IntAct/BioGRID) [PMID 25416956]; KRTAP12-1 (IntAct/BioGRID) [PMID 32296183]; KRTAP12-4 (IntAct/BioGRID) [PMID 32296183]; KRTAP13-2 (IntAct/BioGRID) [PMID 32296183]; KRTAP15-1 (IntAct/BioGRID) [PMID 32296183]; KRTAP19-2 (IntAct/BioGRID) [PMID 32296183]; KRTAP21-2 (IntAct/BioGRID) [PMID 32296183]; KRTAP26-1 (IntAct/BioGRID) [PMID 25416956, 32296183]; KRTAP3-2 (IntAct/BioGRID) [PMID 25416956]; KRTAP4-2 (IntAct/BioGRID) [PMID 32296183]; KRTAP5-9 (IntAct/BioGRID) [PMID 25416956, 32296183]; KRTAP6-2 (IntAct/BioGRID) [PMID 32296183].
KRTAP12-2 interacts with KRTAP6-3 (BioGRID) [PMID 32296183]; KRTAP9-3 (IntAct/BioGRID) [PMID 32296183]; KRTAP9-8 (IntAct/BioGRID) [PMID 32296183]; LCE1A (IntAct/BioGRID) [PMID 32296183]; LCE1C (IntAct/BioGRID) [PMID 32296183]; LCE1F (IntAct/BioGRID) [PMID 32296183]; LCE2A (IntAct/BioGRID) [PMID 32296183]; LCE2B (IntAct/BioGRID) [PMID 32296183]; LCE4A (IntAct/BioGRID) [PMID 25416956]; LINC00671 (BioGRID) [PMID 25416956]; MEOX2 (BioGRID) [PMID 32296183]; MGAT5B (BioGRID) [PMID 25416956]; MYOZ1 (IntAct/BioGRID) [PMID 32296183]; MYPOP (IntAct/BioGRID) [PMID 32296183]; NBPF19 (BioGRID) [PMID 32296183]; NECTIN2 (IntAct/BioGRID) [PMID 32296183]; NOTCH2NLA (IntAct/BioGRID) [PMID 25416956, 32296183]; NOTCH2NLC (IntAct) [PMID 32296183]; NPDC1 (IntAct/BioGRID) [PMID 32296183]; NR1D2 (IntAct/BioGRID) [PMID 32296183]; ODF1 (IntAct/BioGRID) [PMID 25416956]; OTX1 (IntAct/BioGRID) [PMID 25416956, 32296183]; PACSIN3 (IntAct/BioGRID) [PMID 32296183]; PATZ1 (IntAct/BioGRID) [PMID 32296183]; PCSK5 (IntAct/BioGRID) [PMID 32296183].
KRTAP12-2 interacts with PDE9A (IntAct/BioGRID) [PMID 32296183]; PELO (IntAct/BioGRID) [PMID 32296183]; PHLDA1 (BioGRID) [PMID 32296183]; PIH1D2 (IntAct/BioGRID) [PMID 32296183]; PLAC8 (BioGRID) [PMID 32296183]; POLR1C (IntAct/BioGRID) [PMID 32296183]; POM121L8P (BioGRID) [PMID 25416956]; POU4F2 (IntAct/BioGRID) [PMID 32296183]; RAD23A (IntAct/BioGRID) [PMID 32296183]; RBM39 (IntAct/BioGRID) [PMID 25416956]; RBPMS (IntAct/BioGRID) [PMID 25416956]; RBX1 (IntAct/BioGRID) [PMID 32296183]; RHOXF2 (IntAct/BioGRID) [PMID 32296183]; SEMA3B (IntAct/BioGRID) [PMID 32296183]; SLC12A4 (IntAct/BioGRID) [PMID 32296183]; SLC13A5 (IntAct/BioGRID) [PMID 32296183]; SLC15A2 (IntAct/BioGRID) [PMID 32296183]; SLC15A3 (IntAct/BioGRID) [PMID 32296183]; SPATA3 (BioGRID) [PMID 32296183]; SPMIP9 (IntAct/BioGRID) [PMID 32296183]; SPRED2 (IntAct/BioGRID) [PMID 32296183]; SPRY1 (IntAct/BioGRID) [PMID 32296183]; SRSF8 (IntAct/BioGRID) [PMID 32296183]; TCEA2 (IntAct/BioGRID) [PMID 32296183]; TINAGL1 (IntAct/BioGRID) [PMID 25416956].
KRTAP12-2 interacts with TLE5 (IntAct/BioGRID) [PMID 32296183]; TMEM179B (IntAct/BioGRID) [PMID 32296183]; TNS2 (IntAct/BioGRID) [PMID 25416956, 32296183]; TRIM42 (IntAct/BioGRID) [PMID 32296183]; TRIP13 (IntAct/BioGRID) [PMID 25416956]; TSGA10IP (IntAct/BioGRID) [PMID 32296183]; TTPA (IntAct/BioGRID) [PMID 32296183]; VASN (IntAct/BioGRID) [PMID 32296183]; VENTX (IntAct/BioGRID) [PMID 25416956, 32296183]; VGLL3 (IntAct/BioGRID) [PMID 32296183]; YIPF3 (IntAct/BioGRID) [PMID 32296183]; YY1 (IntAct/BioGRID) [PMID 32296183]; ZBTB9 (IntAct/BioGRID) [PMID 25416956, 32296183]; ZDHHC1 (IntAct/BioGRID) [PMID 32296183]; ZIM2 (IntAct/BioGRID) [PMID 32296183]; ZNF100 (IntAct/BioGRID) [PMID 32296183]; ZNF408 (IntAct/BioGRID) [PMID 32296183]; ZNF497 (IntAct/BioGRID) [PMID 32296183]; ZNF581 (IntAct/BioGRID) [PMID 32296183]; ZNF587 (IntAct/BioGRID) [PMID 32296183]; ZNF624 (IntAct/BioGRID) [PMID 32296183]; ZNF688 (BioGRID) [PMID 26871637]; ZNF696 (IntAct/BioGRID) [PMID 32296183]; ZNF764 (IntAct/BioGRID) [PMID 32296183]; ZNF785 (IntAct/BioGRID) [PMID 26871637, 32296183].
KRTAP12-2 interacts with ZNHIT1 (IntAct/BioGRID) [PMID 32296183].